Organism: Homo sapiens
Source: Harmonizome dataset GeneRIF Biological Term Annotations
Set type: biological term
Association: gene-biological term associations from literature-supported statements describing functions of genes
Measurement: association by literature curation

Genes (10):
ALK AR CCN6 CEACAM6 EIF4G1 NES NFKB1 PTGER4 RHOC VEGFA

Gene list: ibc
